GO term: urea catabolic process
Species: Arabidopsis thaliana
Database: Gene Ontology annotations
Description: The chemical reactions and pathways resulting in the breakdown of urea, the water soluble compound O=C-(NH2)2.
Identifier: GO:0043419
Synonyms: urea breakdown; urea catabolism; urea decomposition; urea degradation
Parent terms: is a urea metabolic process; is a small molecule catabolic process
Aspect: biological process
Evidence codes: IBA biological aspect of ancestor; IDA direct assay; IEA electronic annotation

Genes annotated directly (4):
- URE (urease): involved in, IDA PMID:28710280; IEA; IBA
- URED (urease accessory protein D): involved in, IDA PMID:28710280
- UREF (urease accessory protein F): involved in, IDA PMID:28710280
- UREG (urease accessory protein G): involved in, IDA PMID:28710280; IEA

Complexes and other annotated entities (1):
- Urease activation complex: involved in, IDA PMID:28710280
